PRIM1 (Homo sapiens): relations recorded in curated interaction databases

PRIM1 interacts with ACTC1 (BioGRID) [PMID 30890647]; AK9 (IntAct/BioGRID) [PMID 28514442]; ATG7 (BioGRID) [PMID 33961781]; BMI1 (IntAct) [PMID 34316702]; BRD4 (BioGRID) [PMID 32416067]; BTF3 (BioGRID) [PMID 33961781]; BTF3L4 (BioGRID) [PMID 33961781]; C6orf141 (IntAct/BioGRID) [PMID 28514442]; CALM1 (BioGRID) [PMID 33961781]; CALM2 (BioGRID) [PMID 33961781]; CALM3 (BioGRID) [PMID 33961781]; CCAR1 (BioGRID) [PMID 26344197]; CDK7 (IntAct/BioGRID) [PMID 29568061]; CDK8 (IntAct/BioGRID) [PMID 29568061]; CFTR (IntAct) [PMID 36012204]; CHM (IntAct) [PMID 19615732]; CIAO1 (BioGRID) [PMID 23891004]; CIAO2B (IntAct/BioGRID) [PMID 23891004, 28178521]; COPS6 (IntAct/BioGRID) [PMID 21145461]; DCAF10 (IntAct/BioGRID) [PMID 28514442]; DNAI2 (BioGRID) [PMID 33961781]; DUSP9 (IntAct/BioGRID) [PMID 27880917]; EEF1AKMT3 (BioGRID) [PMID 33961781]; EGFR (BioGRID) [PMID 24797263]; EGLN3 (BioGRID) [PMID 26972000].
PRIM1 interacts with EIF4G1 (BioGRID) [PMID 35831314]; FBXL6 (BioGRID) [PMID 32576198]; GALNT9 (BioGRID) [PMID 33961781]; H3C1 (IntAct/BioGRID) [PMID 29568061]; H3C10 (IntAct/BioGRID) [PMID 29568061]; H3C11 (IntAct/BioGRID) [PMID 29568061]; H3C12 (IntAct/BioGRID) [PMID 29568061]; H3C2 (IntAct/BioGRID) [PMID 29568061]; H3C3 (IntAct/BioGRID) [PMID 29568061]; H3C4 (IntAct/BioGRID) [PMID 29568061]; H3C6 (IntAct/BioGRID) [PMID 29568061]; H3C7 (IntAct/BioGRID) [PMID 29568061]; H3C8 (IntAct/BioGRID) [PMID 29568061]; HNRNPCL2 (BioGRID) [PMID 33961781]; HSP90AB1 (BioGRID) [PMID 35831314]; HSPH1 (BioGRID) [PMID 35831314]; HTT (IntAct) [PMID 32814053]; KCNJ5 (BioGRID) [PMID 33961781]; KLHL20 (IntAct/BioGRID) [PMID 26186194, 28514442]; KLHL34 (BioGRID) [PMID 33961781]; LIG1 (BioGRID) [PMID 35831314]; LIMA1 (BioGRID) [PMID 35831314]; LIPH (IntAct/BioGRID) [PMID 26186194, 28514442, 33961781]; LMNA (IntAct/BioGRID) [PMID 29568061]; MAD2L1 (BioGRID) [PMID 33961781].
PRIM1 interacts with MAGEA9 (BioGRID) [PMID 33961781]; MAGEA9B (BioGRID) [PMID 33961781]; MDC1 (BioGRID) [PMID 22990118]; MDFI (BioGRID) [PMID 33961781]; MILR1 (BioGRID) [PMID 33961781]; MMS19 (IntAct/BioGRID) [PMID 22678362, 28178521, 32632277]; MOV10 (BioGRID) [PMID 22658674]; MRPL38 (IntAct/HPRD) [PMID 16169070]; NCAPH2 (IntAct/BioGRID) [PMID 28514442, 33961781]; NIN (BioGRID) [PMID 28718761]; NLGN4Y (IntAct/BioGRID) [PMID 28514442, 33961781]; NTNG1 (BioGRID) [PMID 33961781]; NXF1 (BioGRID) [PMID 22658674]; OGT (BioGRID) [PMID 32994395]; PCNA (BioGRID) [PMID 35831314]; PIPSL (BioGRID) [PMID 33961781]; PLEKHA4 (BioGRID) [PMID 31091453]; PNMA2 (BioGRID) [PMID 33961781]; POLA1 (IntAct/BioGRID) [PMID 12138179, 22593576, 22939629, 26344197, 28514442, 33961781 and 1 more]; POLA2 (IntAct/BioGRID) [PMID 12138179, 22939629, 26344197, 28514442, 33961781, 35831314]; POLD1 (BioGRID) [PMID 35831314]; POLD2 (BioGRID) [PMID 35831314]; POLD3 (BioGRID) [PMID 35831314]; POLE (BioGRID) [PMID 22939629, 35831314]; POLE3 (BioGRID) [PMID 35831314].
PRIM1 interacts with POLR3H (BioGRID) [PMID 33961781]; PPFIA1 (BioGRID) [PMID 35831314]; PRIM2 (IntAct/BioGRID) [PMID 12138179, 22939629, 28514442, 28757209, 32296183, 33961781 and 1 more]; PRKN (BioGRID) [PMID 35256949, 35509820]; PRPS2 (BioGRID) [PMID 33961781]; PSMA2 (BioGRID) [PMID 35831314]; PSMB3 (BioGRID) [PMID 35831314]; PSMC1 (BioGRID) [PMID 35831314]; PSMC2 (BioGRID) [PMID 35831314]; PSMC3 (BioGRID) [PMID 35831314]; PSMC4 (BioGRID) [PMID 35831314]; PSMD2 (BioGRID) [PMID 35831314]; RAE1 (IntAct/BioGRID) [PMID 19615732, 26186194, 28514442, 33961781]; RECQL4 (BioGRID) [PMID 29229926]; RFC1 (BioGRID) [PMID 35831314]; RFXANK (BioGRID) [PMID 33961781]; RNF31 (IntAct/BioGRID) [PMID 28514442, 33961781]; RPA1 (BioGRID) [PMID 17035231, 35831314]; RPA2 (BioGRID) [PMID 17035231, 26344197]; RPA3 (BioGRID) [PMID 17035231]; RPAP3 (BioGRID) [PMID 35831314]; S100B (BioGRID) [PMID 33961781]; SF3B3 (BioGRID) [PMID 33961781]; SLC31A1 (BioGRID) [PMID 33961781]; STAU1 (BioGRID) [PMID 30948266].
PRIM1 interacts with STN1 (IntAct/BioGRID) [PMID 26186194, 28514442]; TANK (IntAct/BioGRID) [PMID 30561431]; TBCB (BioGRID) [PMID 35831314]; TIPARP (BioGRID) [PMID 35439318]; TNFRSF1B (BioGRID) [PMID 33961781]; TOP1 (BioGRID) [PMID 35831314]; TOP2A (BioGRID) [PMID 35831314]; TP53 (HPRD) [PMID 11917009]; TRIM67 (BioGRID) [PMID 36215168]; UBXN6 (BioGRID) [PMID 33961781]; XRCC5 (BioGRID) [PMID 12393188]; XRCC6 (BioGRID) [PMID 35831314]; YWHAG (BioGRID) [PMID 35831314].
PRIM1 is affected by tetra-mu3-sulfido-tetrairon (IntAct) [PMID 12806117, 14681455, 26975377].
PRIM1 is in a complex with LIG1 (CORUM) [PMID 9563011]; PCNA (CORUM) [PMID 9114436, 9279361, 9563011, 11968016]; POLA1 (IntAct/CORUM) [PMID 9114436, 9279361, 9563011, 11968016, 12220650, 12806117 and 2 more]; POLA2 (IntAct/CORUM) [PMID 9114436, 9279361, 9563011, 11968016, 12220650, 12806117 and 2 more]; POLD1 (CORUM) [PMID 9114436, 9279361, 9563011, 11968016]; POLD2 (CORUM) [PMID 9114436, 9279361, 9563011, 11968016]; POLD3 (CORUM) [PMID 9114436, 9279361, 9563011, 11968016]; POLD4 (CORUM) [PMID 9114436, 9279361, 9563011, 11968016]; POLE (CORUM) [PMID 9114436, 9563011, 11968016]; POLE2 (CORUM) [PMID 9114436, 9563011, 11968016]; POLE3 (CORUM) [PMID 9114436, 9563011, 11968016]; POLE4 (CORUM) [PMID 9114436, 9563011, 11968016]; PRIM2 (IntAct/CORUM) [PMID 9114436, 9279361, 9563011, 11968016, 12220650, 12806117 and 2 more]; RFC1 (CORUM) [PMID 9114436, 9279361, 9563011, 11968016]; RPA1 (CORUM) [PMID 9114436, 9279361, 11968016]; TOP1 (CORUM) [PMID 9114436, 9279361, 11968016]; TOP2A (CORUM) [PMID 9114436, 9279361, 11968016].